# RHYNS Syndrome

Organism: Homo sapiens
Source: Rat Genome Database disease ontology annotations
Evidence codes: IAGP association of genotype and phenotype

Genes annotated directly (1):
- TMEM67 (transmembrane protein 67): IAGP from ClinVar; IAGP from OMIM; IAGP from ClinVar PMID:17160906; 13 more

Identifier: DOID:9005786
Synonyms: Retinitis pigmentosa, HYpopituitarism, Nephronophthisis, and mild Skeletal dysplasia; Retinitis pigmentosa syndrome; RHYNS
Parent terms: is a retinitis pigmentosa; is a syndrome; is a hypopituitarism
